Organism: Homo sapiens
Source: ChEA3 tissue library, retina
Content: genes co-expressed with the factor in samples of this tissue

Co-expressed genes (300):
SCAF8, RALGAPA1, FGD4, HACE1, UBR3, DHTKD1, ZC3H6, IGSF11, DPY19L1P1, CDK13, SYT9, FSBP, SBF2, NEK4, SSX2IP, CAMSAP1, WDR17, THSD7B, CWF19L2, TTC33, CCSAP, MYNN, LRRC8B, MAP3K1, EML6,
KCNA5, CEP44, DYNC2H1, RSBN1L, ZZZ3, LIFR, HEATR5B, ECEL1, ARFGEF1, CPEB3, BRD10, DPY19L2P2, CADM2, RP11-403I13.4, PARGP1, ZNF782, RNF170, SETD2, CSPP1, DENND5B, SFMBT2, BRAF, DNHD1, TRPC1, SENP6,
ARL13B, FAM171B, LYST, DNAAF11, BLTP1, ACSL6, BBS9, ASH1L, TMEM232, AC026348.1, MTMR7, ACBD5, AGTPBP1, PNRC1, HECTD1, PRKD3, TOGARAM1, TMEM67, APPL1, USH2A, EPB41L5, MAP7, KLHL8, ZFAND4, PPP1R9A,
EXOC8, ABHD17B, SWT1, DOP1A, CATSPERT, GRK4, PGGT1B, MARCHF1, PLCH2, ZYG11B, UNC13B, ANKRD12, LNP1, RIMS1, ARHGAP12, PLCXD2, TTBK2, ZRANB1, RIMS2, PIKFYVE, DRC9, TMEM196, CEP70, RAD54B, CHD9,
EYS, BMS1P7, LRGUK, WDR7, ALMS1, HYCC2, TMEM215, DENND4A, ICA1L, YPEL2, SV2B, AL356053.1, TACR3, HIPK3, EXOC6, CNTN4, KIF27, AL513412.1, MLH3, SYDE2, KIF21A, SLC8A1, EML5, AKAP9, ELMOD1,
AHI1, CFAP210, CASP8AP2, TULP4, LRRC37A15P, HOOK1, PIK3R4, WDR47, IMPG2, SLC1A2, N4BP3, VPS13D, TIGD4, SP4, GAD2, NKIRAS1, CCDC191, TBCCD1, CREBRF, ANKAR, CCSER1, DISC1, RNF19A, SCAPER, ULK4,
FAM169A, PCCA, ANO2, PRSS35, AIPL1, DNM3, AVL9, JAK2, FAM135A, CPE, SERF1A, FBXO34, DNAH7, FBXL5, CCDC177, ZNF91, LMTK2, PCDH15, PTPN13, LRIT1, GNAT2, CCDC7, NAB1, ZNF800, LIN7C,
MAN1A2, CACNB2, SNRK, DDX6, MYO3A, PTPN4, FMN1, ZNF510, GPR160, MAGI3, RIC8B, RASSF2, HIPK1, CEP192, PDE6B, MPP7, AFTPH, KLHDC1, BBS7, VIPR2, SLC4A10, DNAI7, OXR1, FIP1L1, TMED4,
WDR20, PHLPP2, SYP, CCDC62, PARG, FBXL17, AKR1E2, RP1, PROM1, PLEKHM3, NAT8B, GABRG1, ZNF880, FRMPD1, BTBD8, GPATCH11, CFAP47, PCDHAC1, CD47, SAXO6, SLC4A7, TRIM2, RBP3, UBL3, ARHGAP5,
PHC3, STRBP, GAD1, ZNF514, SPON1, AGGF1, CCDC146, GIGYF2, DUSP26, CDKL2, PPM1A, SLC25A12, TMEM237, FAM185BP, SOWAHA, DGKE, CCDC66, THAP5, EPHA3, ELF2, STPG2, R3HCC1L, PRELID2, C1QTNF3, TMCC1,
PDHX, GUCA1B, LRRC4C, YY1AP1, ABCA10, LHFPL3, NDUFS1, OLFM3, RP11-206L10.8, OMA1, GPR37, TJP2, CDKL4, SYNE1, FSD1L, TXNDC16, C1orf141, HFM1, ZNF252P, GPRASP1, PPP2R2B, TMED8, ZNF791, MAP2, PPFIA2,
ACVR2A, DNAJB14, CC2D2A, ZNF544, LRRIQ1, FSTL5, ELOVL4, GABRA1, PAIP2B, CFAP263, ABCD2, CACNA1F, PRPH2, KIAA1614, RS1, RP11-582E3.4, VEZT, ZBTB24, ZNF483, SYNE2, GLMN, PIWIL4, NLGN1, PDE4D, SCLT1

Transcription factor: RBSN (rabenosyn, RAB effector)
